Disease: congenital myopathy 22A
Species: Homo sapiens
Database: Alliance of Genome Resources disease annotations
Description: A congenital myopathy that is characterized by onset of muscle weakness in utero or soon after birth and that has material basis in homozygous or compound heterozygous mutation in the SCN4A gene on chromosome 17q23. Biallelic mutation in the SCN4A gene also causes severe fetal congenital myopathy 22B.
Identifier: DOID:0081354
Synonyms: classic congenital myopathy 22A; CMYO22A; CMYP22A
Parent terms: is a autosomal recessive disease; is a congenital myopathy
Evidence codes: IAGP association of genotype and phenotype

Associated genes (1):
- SCN4A (sodium voltage-gated channel alpha subunit 4): implicated, IAGP
